GO term: very-long-chain 3-oxoacyl-CoA reductase activity
Species: Bos taurus
Database: Gene Ontology annotations
Description: Catalysis of the reaction: a very-long-chain (3R)-3-hydroxyacyl-CoA + NADP+ = a very-long-chain 3-oxoacyl-CoA + H+ + NADPH. This reaction is the second (reduction) step of the four-step fatty acid elongation cycle in the endoplasmic reticulum that extends fatty acids of C-16 or longer with an additional 2-C unit.
Identifier: GO:0141040
Parent terms: is a oxidoreductase activity, acting on the CH-OH group of donors, NAD or NADP as acceptor
Aspect: molecular function
Evidence codes: IEA electronic annotation; ISS sequence or structural similarity

Genes annotated directly (1):
- HSD17B12 (hydroxysteroid 17-beta dehydrogenase 12): enables, IEA; ISS
